MK-212
Homo sapiens, Harmonizome dataset DGIdb Drug Targets 2026

Link: https://dgidb.org/results?searchType=drug&searchTerms=MK-212
Set type: drug
Association: protein-drug associations by data aggregation and curation
Measurement: association by data aggregation

Genes (7):
- RGS4 (regulator of G protein signaling 4)
- HTR2B (5-hydroxytryptamine receptor 2B)
- HTR2C (5-hydroxytryptamine receptor 2C)
- HTR2A (5-hydroxytryptamine receptor 2A)
- HSD17B10 (hydroxysteroid 17-beta dehydrogenase 10)
- CYP2C9 (cytochrome P450 family 2 subfamily C member 9)
- CYP1A2 (cytochrome P450 family 1 subfamily A member 2)
